Organism: Homo sapiens
Source: CellMarker 2.0
Tissue: Polyp
Condition: normal

Marker genes (6):
- ALOX5 (arachidonate 5-lipoxygenase): experiment (PMID 33637594)
- ALOX5AP (arachidonate 5-lipoxygenase activating protein): experiment (PMID 33637594)
- CPA3 (carboxypeptidase A3): experiment (PMID 33637594)
- HDC (histidine decarboxylase): experiment (PMID 33637594)
- HPGDS (hematopoietic prostaglandin D synthase): experiment (PMID 33637594)
- TPSAB1 (tryptase alpha/beta 1): experiment (PMID 33637594)

Cell type: Mast cell, Polyp
Cell Ontology: CL:0000097
Papers: Human airway mast cells proliferate and acquire distinct inflammation-driven phenotypes during type 6 inflammation. Science immunology 2021 (PMID 33637594)
